# PMC10330983-ab-22-0432-Supplementary-Table-9.pdf-115-MITF MITF

Organism: Homo sapiens
Source: Enrichr library Rummagene transcription factors
Set type: gene sets mined from supplementary tables of open-access papers
Resource: https://rummagene.com/

Genes (10):
- MMRN1 (multimerin 1)
- MON2 (MON2 regulator of endosome-to-Golgi trafficking)
- MITF (melanocyte inducing transcription factor)
- MKNK1 (MAPK interacting serine/threonine kinase 1)
- MTOR (mechanistic target of rapamycin kinase)
- MROH2B (maestro heat like repeat family member 2B)
- MMP7 (matrix metallopeptidase 7)
- MRPL30 (mitochondrial ribosomal protein L30)
- MMP28 (matrix metallopeptidase 28)
- MPP7 (MAGUK p55 scaffold protein 7)

Study: PMC10330983
